Gene set: Regulation of RUNX2 expression and activity
Species: Homo sapiens
Database: Harmonizome dataset Reactome Pathways 2024
Link: https://reactome.org/PathwayBrowser/#/R-HSA-8939902
Set type: pathway
Association: protein-pathway associations from curated pathways
Measurement: association by literature curation

Genes (59):
ADRM1, BMP2, CBFB, CUL1, DLX5, DLX6, ESR1, ESRRA, GSK3B, HIVEP3, MSX2, NKX3-2, NR3C1, PPARGC1A, PPARGC1B, PSMA1, PSMA2, PSMA3, PSMA4, PSMA5, PSMA6, PSMA7, PSMB1, PSMB2, PSMB3,
PSMB4, PSMB5, PSMB6, PSMB7, PSMC1, PSMC2, PSMC3, PSMC4, PSMC5, PSMC6, PSMD1, PSMD11, PSMD12, PSMD13, PSMD14, PSMD2, PSMD3, PSMD6, PSMD7, PSMD8, RBX1, RPS27A, RUNX2, SEM1, SKP1,
SKP2, SMURF1, STAT1, STUB1, TWIST1, UBA52, UBB, UBC, WWP1
